# PMC7579924-12920 2020 778 MOESM1 ESM.xlsx-AA-Gene 1 TEAD1

Organism: Homo sapiens
Source: Enrichr library Rummagene transcription factors
Set type: gene sets mined from supplementary tables of open-access papers
Resource: https://rummagene.com/

Genes (73):
SLIT3 POU6F1 EYA2 KRT6C KLF4 PPP1R1A ITGA7 CXCL2 GDPD5 SOX15 DMD LILRA1 FOSB LILRB5 NDRG4 NPFF KRT6B PLEKHF1 COL7A1 GNAZ LHX6 ICOSLG LARP6 PRF1 MLXIPL
CIDEA PLEKHA6 CYP26B1 LDB2 LILRA6 NR3C2 FES LDB3 HMBOX1 HIC2 MEIS2 LILRB1 KRT6A MARCO EEF1A1 MRAS EEF1A1P5 MEOX2 NRG2 SEMA3G MEOX1 FCN1 FOSL1 CD79B CXCL3
SCARF1 ROBO3 KCNJ2 LILRA2 HDAC4 CSAD LILRA3 SOCS5 BSDC1 GJA4 KLK5 ATP6AP2 RPH3AL KCNH2 GPRASP1 LRRC42 LILRB2 FCGBP SETBP1 MYH11 LILRA4 FCN2 CXCL1

Study: PMC7579924
